SPN
Homo sapiens, Harmonizome dataset Pathway Commons Protein-Protein Interactions

sialophorin. The protein encoded by this gene is a major sialoglycoprotein found on the surface of thymocytes, T lymphocytes, monocytes, granulocytes, and some B lymphocytes. It may be part of a physiologic ligand-receptor complex involved in T-cell activation. During T-cell activation, this protein is actively removed from the T-cell-APC (antigen-presenting cell) contact site, suggesting a negative regulatory role in adaptive immune response. [provided by RefSeq, Sep 2011] (NCBI Entrez Gene Database, 6693)

Link: http://www.ncbi.nlm.nih.gov/gene/6693
Set type: interacting protein
Association: protein-protein associations from low-throughput or high-throughput protein-protein interaction data
Measurement: association by data aggregation

Genes (12):
- CD44 (CD44 molecule (IN blood group))
- CTNNB1 (catenin beta 1)
- SIGLEC1 (sialic acid binding Ig like lectin 1)
- RDX (radixin)
- ICAM1 (intercellular adhesion molecule 1)
- MSN (moesin)
- ICAM2 (intercellular adhesion molecule 2)
- EZR (ezrin)
- PRKCA (protein kinase C alpha)
- LGALS1 (galectin 1)
- DAXX (death domain associated protein)
- FYN (FYN proto-oncogene, Src family tyrosine kinase)
